Organism: Mus musculus
Source: Mouse Genome Informatics, Mammalian Phenotype annotations of single-gene genotypes

Genes whose perturbation gives this phenotype (10):
- Chrne (cholinergic receptor, nicotinic, epsilon polypeptide): Chrne<tm1Vwi>/Chrne<tm1Vwi> PMID:8917583
- Bckdk (branched chain ketoacid dehydrogenase kinase): Bckdk<Gt(VICT48)710Lex>/Bckdk<Gt(VICT48)710Lex> PMID:16875466
- Lepr (leptin receptor): Lepr<db-Pas>/Lepr<db-Pas> PMID:3882910
- Trim32 (tripartite motif-containing 32): Trim32<Gt(BGA355)Byg>/Trim32<Gt(BGA355)Byg> PMID:19155210
- Gars1 (glycyl-tRNA synthetase 1): Gars1<Nmf249>/Gars1<+> PMID:16982418
- Acta1 (actin alpha 1, skeletal muscle): Acta1<tm1Hrd>/Acta1<+> PMID:22067542
- Klhl31 (kelch-like 31): Klhl31<em1Eno>/Klhl31<em1Eno> PMID:28872460
- Nmnat2 (nicotinamide nucleotide adenylyltransferase 2): Nmnat2<Gt(EUCE0262a08)Hmgu>/Nmnat2<Gt(EUCE0262a08)Hmgu> PMID:23946398
- Bmal1 (basic helix-loop-helix ARNT like 1): Bmal1<tm1Bra>/Bmal1<tm1Bra> PMID:16847346
- Mtm1 (X-linked myotubular myopathy gene 1): Mtm1<Gt(OST290577)Lex>/Y PMID:23109424

Further genes annotated to more specific terms (24):
Barx2, Col12a1, Col6a3, Dmd, Dnm2, Efemp1, Fst, Hoxc10, Ighmbp2, Magel2, Mtor, Myh3, Nos1, Pax7, Ppargc1a, Prmt7, R3hdml, Rps6kb1, Ryr1, Slc6a6, Stim1, Tmem263, Wfikkn1, Wfikkn2

Phenotype: decreased muscle weight
less than average muscle weight
Identifier: MP:0004232
Synonyms: reduced muscle weight
Parent terms: is a abnormal muscle weight
Child terms with annotated genes: decreased skeletal muscle weight (24)
